Gene set: MP_THICK_INTERVENTRICULAR_SEPTUM
Species: Mus musculus
Database: MSigDB 2026.2.Mm, Mammalian Phenotype Ontology
Description: increased thickness of the wall between the two lower chambers of the heart
Exact source: MP:0010724

Members (31):
Mylk3, Sox4, Slc39a4, Pax3, Ptcd1, Taco1, Gata5, Dusp8, Chd4, Ins2, Pnpla2, Idua, Ryr2, Cmtm3, Fkbp1b, Tnni3, Cav1, Abl1, Mmp9, Lbx1, Igf2r, Pepd, Alpk3, Atp2a2, Hspb8,
Cav3, Hexim1, Sos1, Ptpn11, Raf1, Hdac2
